GO term: growth hormone secretion
Species: Bos taurus
Database: Gene Ontology annotations
Description: The regulated release of growth hormone from secretory granules into the blood.
Identifier: GO:0030252
Synonyms: somatotropin secretion
Parent terms: is a peptide hormone secretion
Aspect: biological process
Evidence codes: IBA biological aspect of ancestor; IEA electronic annotation

Genes annotated directly (3):
- RAB1A (RAB1A, member RAS oncogene family): involved in, IEA
- GHRH (growth hormone releasing hormone): involved in, IBA
- CDK16 (cyclin dependent kinase 16): involved in, IEA
